Organism: Sus scrofa
Source: Gene Ontology annotations
Aspect: biological process
Evidence codes: IEA electronic annotation

Genes annotated directly (1):
- PDGFB (platelet derived growth factor subunit B): involved in, IEA

GO term: positive regulation of glomerular mesangial cell proliferation
Any process that increases the frequency, rate or extent of glomerular mesangial cell proliferation.
Identifier: GO:0072126
Parent terms: is a regulation of glomerular mesangial cell proliferation; is a positive regulation of cell proliferation involved in kidney development
Regulates: positively regulates glomerular mesangial cell proliferation
